Transcription factor: STAT3 (signal transducer and activator of transcription 3)
Species: Homo sapiens
Database: ChEA3 tissue library, prostate
Content: genes co-expressed with the factor in samples of this tissue

Co-expressed genes (300):
ATP6V0A1 FOSL2 CRISPLD2 ZFP36 TEP1 PLEKHG2 MIDEAS PPP1R13B SAMD4B ZZEF1 VMP1 TACC2 EZH1 RNF213 SMG6 TNS1 AKNA STAT5B KLF9 ZNF609 SOCS2 CREB3L1 SETBP1 SYNE1 TP53INP2
CREBBP NFATC1 SOCS3 PPP1R12B CIITA EGR1 GTPBP1 FNBP1 CYTH1 KSR1 CRY2 AKAP13 PLEKHO2 CLEC16A SNX1 SRRM2 SEMA4D RREB1 VPS53 CFLAR ARHGAP17 IRF1 NEO1 MECP2 FOS
SYNE2 MLLT6 INSR AOPEP ITGAX ZNF655 KMT2D HIC1 NFATC2 BCL3 CRTC3 SIK2 CHD2 NUMBL CD93 MIDN SMG1P1 CGNL1 PHLDB1 ZBTB4 ITGA5 PCSK7 C2CD3 CSRNP1 KDM6B
MMP19 CLMN ALDH2 KLHL29 KDM5D RBM47 ZHX2 FOXO1 ATXN1 TNRC6C PHF12 NDEL1 RHOB PIEZO2 SLC2A3 KANSL1 RBPMS GPRASP1 SYNPO2 SMG1P3 AUTS2 FOSB JUNB ATXN7 CSRP1
PER2 AFF1 GARRE1 SORBS1 IL4R ZNF274 PALLD MAML2 SVIL NLRC5 NPIPB4 VPS13D KIF13B HECTD4 SMG1 NFASC ZNF516 WHRN MLXIP CACNA1C THSD4 ZNF331 NR4A1 SYTL4 KLHL36
EGR3 ZNF532 LPP KATNIP SPDYE16 IRGQ MYO1F MYO15B TRANK1 SLC27A1 ENOSF1 SIK3 NR4A3 PTPRS ADAMTS4 TRIM56 ARID1B STAT6 C1RL PLEKHM1P1 RUNX1 SLC22A23 NHSL2 MYOCD TNRC6B
MTMR3 GTF2IRD2B TCF7L2 SHROOM4 CUX2 BTG2 ZNF460 METTL21A SUSD6 PEX26 FBXL20 IL10RA EGR2 TEAD3 TCF7 CLK3 MACF1 LDLRAD4 LRP1 ACACB EP300 NPIPB5 RFFL GGA2 MPDZ
KCTD10 PHYKPL BCL6 ARHGEF17 ATXN2 RORA SDK2 SIDT2 ZNF423 POLR2J3 MARF1 KLF2 TNRC6A KDM4B TMEM63A FLCN ADD1 AASS SYT7 ZSCAN18 SORBS2 ACCS RALGAPA1 CSPG4P12 JUND
SLC22A5 DACT1 EVL HELB EHMT1 ZNF875 DUSP1 TIMP3 DIP2C-AS1 MYLK SFMBT2 RASEF SNED1 MYO9A RNF152 MYH11 TMEM198B UBAP1L SYNRG GALNS RP11-274B21.1 PML BICRA AC009060.1 CYBC1
GTF2IRD2 FARP1 KMT2A CRACR2A FAM120B KIAA0513 CEMIP2 ITPKC SNX33 FBXO32 AKT2 C1S PIGL KIAA1217 ZBTB20 CTDSP2 PER1 TMEM106A AHNAK SEC16A TSC22D2 SLC12A4 TSHZ2 TSC1 CARINH
PARP6 ETF1P2 GADD45B FILIP1L IQCN KIAA1671 HDAC4 RUFY3 SGSM2 RP11-631M6.3 BHLHE40 COL27A1 TAGLN RP11-613M10.9 BOC RP11-188C12.2 DDX17 ARIH1 LENG8 ACOT11 LRCH3 UTRN HERC1 DIP2A DENND2B
RAB2B SPIDR ARRDC3 REV3L LARGE1 MAN2C1 ATP5PDP4 LRRTM2 ENTPD4 STARD9 SYMPK GSDMB YPEL2 AC010970.2 C15orf40 PTGIS GOSR1 SECISBP2 MRTFB ZMAT1 DMWD JUN SMG1P7 PDLIM3 TACC1
